# alpha-N-acetylgalactosaminidase deficiency

Organism: Homo sapiens
Source: GenCC gene-disease validity submissions

Genes (1):
- NAGA (alpha-N-acetylgalactosaminidase): definitive (autosomal recessive, ClinGen) PMID:2122121 PMID:2243144; strong (autosomal recessive, PanelApp Australia) PMID:1313741 PMID:8782044

Identifier: MONDO:0017779
